Organism: Sus scrofa
Source: Gene Ontology annotations
Aspect: biological process
Evidence codes: IEA electronic annotation

Genes annotated directly (2):
- ADAM7 (ADAM metallopeptidase domain 7): involved in, IEA
- PTPN6 (protein tyrosine phosphatase non-receptor type 6): involved in, IEA

GO term: epididymis development
The process whose specific outcome is the progression of an epididymis over time, from its formation to the mature structure.
Identifier: GO:1905867
Synonyms: epididymus development
Parent terms: is a tube development; is a animal gross anatomical part developmental process
